Organism: Homo sapiens
Source: Enrichr library DisGeNET
Set type: genes associated with a disease
Resource: https://www.disgenet.org

Genes (19):
- ADAR (adenosine deaminase RNA specific)
- ZNHIT3 (zinc finger HIT-type containing 3)
- KIF1A (kinesin family member 1A)
- KRAS (KRas proto-oncogene, GTPase)
- OFD1 (OFD1 centriole and centriolar satellite protein)
- LAMB1 (laminin subunit beta 1)
- RNASEH2A (ribonuclease H2 subunit A)
- GPX4 (glutathione peroxidase 4)
- NRAS (NRAS proto-oncogene, GTPase)
- TCTN3 (tectonic family member 3)
- RNASEH2B (ribonuclease H2 subunit B)
- IFIH1 (interferon induced with helicase C domain 1)
- TREX1 (three prime repair exonuclease 1)
- COL4A1 (collagen type IV alpha 1 chain)
- SAMHD1 (SAM and HD domain containing deoxynucleoside triphosphate triphosphohydrolase 1)
- RNASEH2C (ribonuclease H2 subunit C)
- HRAS (HRas proto-oncogene, GTPase)
- SNRPB (small nuclear ribonucleoprotein polypeptides B and B1)
- COL4A2 (collagen type IV alpha 2 chain)

Gene list: Porencephalic cyst
